# CACNB1

Organism: Homo sapiens
Source: Harmonizome dataset Pathway Commons Protein-Protein Interactions
Set type: interacting protein
Association: protein-protein associations from low-throughput or high-throughput protein-protein interaction data
Measurement: association by data aggregation

calcium channel, voltage-dependent, beta 1 subunit. The protein encoded by this gene belongs to the calcium channel beta subunit family. It plays an important role in the calcium channel by modulating G protein inhibition, increasing peak calcium current, controlling the alpha-1 subunit membrane targeting and shifting the voltage dependence of activation and inactivation. Alternative splicing occurs at this locus and three transcript variants encoding three distinct isoforms have been identified. [provided by RefSeq, Jul 2008] (NCBI Entrez Gene Database, 782)

Genes (125):
- MYH3 (myosin heavy chain 3)
- MYC (MYC proto-oncogene, bHLH transcription factor)
- SORBS3 (sorbin and SH3 domain containing 3)
- MYL1 (myosin light chain 1)
- MYH6 (myosin heavy chain 6)
- GRIN1 (glutamate ionotropic receptor NMDA type subunit 1)
- PXN (paxillin)
- RASGRF2 (Ras protein specific guanine nucleotide releasing factor 2)
- CNGA1 (cyclic nucleotide gated channel subunit alpha 1)
- NFATC1 (nuclear factor of activated T cells 1)
- DLG4 (discs large MAGUK scaffold protein 4)
- NEDD4L (NEDD4 like E3 ubiquitin protein ligase)
- PYGL (glycogen phosphorylase L)
- ACTG2 (actin gamma 2, smooth muscle)
- DYNLL1 (dynein light chain LC8-type 1)
- CNGB1 (cyclic nucleotide gated channel subunit beta 1)
- PPP3R1 (protein phosphatase 3 regulatory subunit B, alpha)
- MYL2 (myosin light chain 2)
- MYH11 (myosin heavy chain 11)
- TMOD1 (tropomodulin 1)
- ACTA2 (actin alpha 2, smooth muscle)
- TPM4 (tropomyosin 4)
- PRKCI (protein kinase C iota)
- PRKCZ (protein kinase C zeta)
- CACNA1A (calcium voltage-gated channel subunit alpha1 A)
- SYT5 (synaptotagmin 5)
- TAF1 (TATA-box binding protein associated factor 1)
- PPP3CB (protein phosphatase 3 catalytic subunit beta)
- ATN1 (atrophin 1)
- MYH8 (myosin heavy chain 8)
- CAMK2A (calcium/calmodulin dependent protein kinase II alpha)
- TNNC2 (troponin C2, fast skeletal type)
- TNNC1 (troponin C1, slow skeletal and cardiac type)
- CALD1 (caldesmon 1)
- ITGA1 (integrin subunit alpha 1)
- CACNA1C (calcium voltage-gated channel subunit alpha1 C)
- TLN1 (talin 1)
- NFATC3 (nuclear factor of activated T cells 3)
- AKAP9 (A-kinase anchoring protein 9)
- SYT1 (synaptotagmin 1)
- RASGRF1 (Ras protein specific guanine nucleotide releasing factor 1)
- SLC17A7 (solute carrier family 17 member 7)
- TNNT1 (troponin T1, slow skeletal type)
- CPLX1 (complexin 1)
- MYL12B (myosin light chain 12B)
- PPP3CA (protein phosphatase 3 catalytic subunit alpha)
- TNNI3 (troponin I3, cardiac type)
- CAMK2G (calcium/calmodulin dependent protein kinase II gamma)
- GRIN2A (glutamate ionotropic receptor NMDA type subunit 2A)
- RASGRP4 (RAS guanyl releasing protein 4)
- TNNI2 (troponin I2, fast skeletal type)
- PPFIA1 (PPFI scaffold protein A1)
- MYL6B (myosin light chain 6B)
- NEFL (neurofilament light chain)
- STX1A (syntaxin 1A)
- RAB3A (RAB3A, member RAS oncogene family)
- PPFIA2 (PPFI scaffold protein A2)
- TCAP (titin-cap)
- PRKCD (protein kinase C delta)
- ACTN3 (actinin alpha 3)
- UBC (ubiquitin C)
- PRKAR2B (protein kinase cAMP-dependent type II regulatory subunit beta)
- GRIN2C (glutamate ionotropic receptor NMDA type subunit 2C)
- STXBP1 (syntaxin binding protein 1)
- SNAP25 (synaptosome associated protein 25)
- VCL (vinculin)
- PYGM (glycogen phosphorylase, muscle associated)
- RIMS1 (regulating synaptic membrane exocytosis 1)
- PRKACB (protein kinase cAMP-activated catalytic subunit beta)
- GRIN2B (glutamate ionotropic receptor NMDA type subunit 2B)
- MYBPC3 (myosin binding protein C3)
- PRKCQ (protein kinase C theta)
- CALM1 (calmodulin 1)
- APP (amyloid beta precursor protein)
- TNNT2 (troponin T2, cardiac type)
- ITGB5 (integrin subunit beta 5)
- REM1 (RRAD and GEM like GTPase 1)
- MYL3 (myosin light chain 3)
- GEM (GTP binding protein overexpressed in skeletal muscle)
- CAMK2B (calcium/calmodulin dependent protein kinase II beta)
- PRKCA (protein kinase C alpha)
- PRKAR2A (protein kinase cAMP-dependent type II regulatory subunit alpha)
- SORBS1 (sorbin and SH3 domain containing 1)
- TTN (titin)
- MYL9 (myosin light chain 9)
- RASGRP2 (RAS guanyl releasing protein 2)
- GRIN2D (glutamate ionotropic receptor NMDA type subunit 2D)
- PRKCG (protein kinase C gamma)
- PRKACG (protein kinase cAMP-activated catalytic subunit gamma)
- MYBPC2 (myosin binding protein C2)
- PRKCE (protein kinase C epsilon)
- SRPK1 (SRSF protein kinase 1)
- TPM3 (tropomyosin 3)
- PPFIA4 (PPFI scaffold protein A4)
- TNNI1 (troponin I1, slow skeletal type)
- PRKAR1B (protein kinase cAMP-dependent type I regulatory subunit beta)
- PYGB (glycogen phosphorylase B)
- MYL4 (myosin light chain 4)
- MAX (MYC associated transcriptional regulator X)
- CAMK2D (calcium/calmodulin dependent protein kinase II delta)
- NFATC2 (nuclear factor of activated T cells 2)
- TPM2 (tropomyosin 2)
- PRKX (protein kinase cAMP-dependent X-linked catalytic subunit)
- RHO (rhodopsin)
- LMOD1 (leiomodin 1)
- TPM1 (tropomyosin 1)
- NEB (nebulin)
- TNNT3 (troponin T3, fast skeletal type)
- MYBPC1 (myosin binding protein C1)
- MYL6 (myosin light chain 6)
- VIM (vimentin)
- PRKCH (protein kinase C eta)
- VAMP2 (vesicle associated membrane protein 2)
- PRKAR1A (protein kinase cAMP-dependent type I regulatory subunit alpha)
- PRKACA (protein kinase cAMP-activated catalytic subunit alpha)
- CHRNA7 (cholinergic receptor nicotinic alpha 7 subunit)
- UNC13B (unc-13 homolog B)
- TSPOAP1 (TSPO associated protein 1)
- PLA2G4A (phospholipase A2 group IVA)
- PPFIA3 (PPFI scaffold protein A3)
- ACTN2 (actinin alpha 2)
- DES (desmin)
- RASGRP1 (RAS guanyl releasing protein 1)
- DMD (dystrophin)
- PRKCB (protein kinase C beta)

Link: http://www.ncbi.nlm.nih.gov/gene/782
